Organism: Canis lupus familiaris
Source: Gene Ontology annotations
Aspect: biological process
Evidence codes: IBA biological aspect of ancestor; IEA electronic annotation; ISS sequence or structural similarity

Genes annotated directly (4):
- ECRG4 (ECRG4 augurin precursor): involved in, IBA; IEA
- HRAS (HRas proto-oncogene, GTPase): involved in, IBA; IEA
- TBX2 (T-box transcription factor 2): involved in, ISS; IEA
- TP53 (tumor protein p53): involved in, ISS

Genes annotated directly: involved in, IEA (9):
CALR, CDKN1A, ID2, KAT6A, MAP2K1, PML, PRKCD, SRF, WRN

Further genes annotated to more specific terms (5):
- HMGA1 (high mobility group AT-hook 1)
- MAPKAPK5 (MAPK activated protein kinase 5)
- PLA2R1 (phospholipase A2 receptor 1)
- SPI1 (Spi-1 proto-oncogene)
- WNT16 (Wnt family member 16)

GO term: cellular senescence
A cell aging process stimulated in response to cellular stress, whereby normal cells lose the ability to divide through irreversible cell cycle arrest.
Identifier: GO:0090398
Parent terms: is a cellular process; part of cellular response to stress
Child terms with annotated genes: stress-induced premature senescence (3); oncogene-induced cell senescence (2)
